Gene set: ANGMCSS
Species: Homo sapiens
Database: Harmonizome dataset DepMap CRISPR Gene Dependency
Description: Glioblastoma cell line (Cancer Dependency Map)
Link: https://depmap.org/portal/cell_line/ACH-001329
Set type: cell line
Association: gene-cell line associations by sensitivity of cell line to gene knockdown
Measurement: relative cell proliferation

Genes (120):
- OAS1 (2'-5'-oligoadenylate synthetase 1)
- CKAP4 (cytoskeleton associated protein 4)
- ASGR2 (asialoglycoprotein receptor 2)
- OR10P1 (olfactory receptor family 10 subfamily P member 1)
- ASGR1 (asialoglycoprotein receptor 1)
- OAS2 (2'-5'-oligoadenylate synthetase 2)
- ARHGAP9 (Rho GTPase activating protein 9)
- TM9SF3 (transmembrane 9 superfamily member 3)
- ACKR5 (atypical chemokine receptor 5)
- SDSL (serine dehydratase like)
- SGO2 (shugoshin 2)
- KIF15 (kinesin family member 15)
- RASAL1 (RAS protein activator like 1)
- INHBC (inhibin subunit beta C)
- OOEP (oocyte expressed protein)
- DTX3 (deltex E3 ubiquitin ligase 3)
- PTPRR (protein tyrosine phosphatase receptor type R)
- OR6C2 (olfactory receptor family 6 subfamily C member 2)
- GLCCI1 (glucocorticoid induced 1)
- PRRX2 (paired related homeobox 2)
- DTX1 (deltex E3 ubiquitin ligase 1)
- SURF2 (surfeit 2)
- KIF5A (kinesin family member 5A)
- APAF1 (apoptotic peptidase activating factor 1)
- CFAP73 (cilia and flagella associated protein 73)
- ITGA7 (integrin subunit alpha 7)
- MPHOSPH6 (M-phase phosphoprotein 6)
- RDH16 (retinol dehydrogenase 16)
- ITPKA (inositol-trisphosphate 3-kinase A)
- WHAMM (WASP homolog associated with actin, golgi membranes and microtubules)
- RFX4 (regulatory factor X4)
- CA4 (carbonic anhydrase 4)
- GLI1 (GLI family zinc finger 1)
- STAT2 (signal transducer and activator of transcription 2)
- CSK (C-terminal Src kinase)
- GABARAP (GABA type A receptor-associated protein)
- ZNFX1 (zinc finger NFX1-type containing 1)
- GLS2 (glutaminase 2)
- TRARG1 (trafficking regulator of GLUT4 (SLC2A4) 1 (gene/pseudogene))
- CTDSP2 (CTD small phosphatase 2)
- OR6C76 (olfactory receptor family 6 subfamily C member 76)
- WDR62 (WD repeat domain 62)
- IKBIP (IKBKB interacting protein)
- B4GALNT1 (beta-1,4-N-acetyl-galactosaminyltransferase 1)
- TPCN1 (two pore segment channel 1)
- SDR9C7 (short chain dehydrogenase/reductase family 9C member 7)
- MEOX2 (mesenchyme homeobox 2)
- SLC4A1 (solute carrier family 4 member 1 (Diego blood group))
- MBD6 (methyl-CpG binding domain protein 6)
- CD63 (CD63 molecule)
- RPH3A (rabphilin 3A)
- DDX31 (DEAD-box helicase 31)
- SDC1 (syndecan 1)
- LYZ (lysozyme)
- LRRC10 (leucine rich repeat containing 10)
- RBIS (ribosomal biogenesis factor)
- AOX1 (aldehyde oxidase 1)
- LGALS7 (galectin 7)
- WBP4 (WW domain binding protein 4)
- DLG4 (discs large MAGUK scaffold protein 4)
- TAT (tyrosine aminotransferase)
- EVA1A (eva-1 homolog A, regulator of programmed cell death)
- SIRPB1 (signal regulatory protein beta 1)
- NDRG1 (N-myc downstream regulated 1)
- SURF4 (surfeit 4)
- PRDM2 (PR/SET domain 2)
- KYAT3 (kynurenine aminotransferase 3)
- TSPAN8 (tetraspanin 8)
- PIP4K2C (phosphatidylinositol-5-phosphate 4-kinase type 2 gamma)
- AAAS (aladin WD repeat nucleoporin)
- CLU (clusterin)
- ZNF233 (zinc finger protein 233)
- INHBE (inhibin subunit beta E)
- BRAP (BRCA1 associated protein)
- MYO7A (myosin VIIA)
- ODR4 (odr-4 GPCR localization factor homolog)
- TMT1B (thiol methyltransferase 1B)
- DVL2 (dishevelled segment polarity protein 2)
- RPL41 (ribosomal protein L41)
- OR6C68 (olfactory receptor family 6 subfamily C member 68)
- WAPL (WAPL cohesin release factor)
- AGAP2 (ArfGAP with GTPase domain, ankyrin repeat and PH domain 2)
- FOXK1 (forkhead box K1)
- TBCCD1 (TBCC domain containing 1)
- UBALD1 (UBA like domain containing 1)
- ZNF441 (zinc finger protein 441)
- PRKAR1A (protein kinase cAMP-dependent type I regulatory subunit alpha)
- ADGRF4 (adhesion G protein-coupled receptor F4)
- AQP5 (aquaporin 5)
- CDCA3 (cell division cycle associated 3)
- FAM204A (family with sequence similarity 204 member A)
- TGFBR1 (transforming growth factor beta receptor 1)
- OR2L13 (olfactory receptor family 2 subfamily L member 13)
- MYL4 (myosin light chain 4)
- CCND3 (cyclin D3)
- FAM3C (FAM3 metabolism regulating signaling molecule C)
- STEAP1 (STEAP family member 1)
- FRAT2 (FRAT regulator of Wnt signaling pathway 2)
- CELA2A (chymotrypsin like elastase 2A)
- HEATR3 (HEAT repeat containing 3)
- TRAFD1 (TRAF-type zinc finger domain containing 1)
- NEMP1 (nuclear envelope integral membrane protein 1)
- MYL6B (myosin light chain 6B)
- STAC3 (SH3 and cysteine rich domain 3)
- ABCC11 (ATP binding cassette subfamily C member 11)
- CCDC40 (coiled-coil domain 40 molecular ruler complex subunit)
- REV3L (REV3 like, DNA directed polymerase zeta catalytic subunit)
- NSRP1 (nuclear speckle splicing regulatory protein 1)
- TBK1 (TANK binding kinase 1)
- ZFP42 (ZFP42 zinc finger protein)
- UVRAG (UV radiation resistance associated)
- PATE1 (prostate and testis expressed 1)
- RHOXF2B (Rhox homeobox family member 2B)
- COIL (coilin)
- ARMC5 (armadillo repeat containing 5)
- SUPT3H (SPT3 homolog, SAGA and STAGA complex component)
- TRAPPC13 (trafficking protein particle complex subunit 13)
- ADRM1 (ADRM1 26S proteasome ubiquitin receptor)
- RP9 (RP9 pre-mRNA splicing factor)
- DIXDC1 (DIX domain containing 1)
